Organism: Homo sapiens
Source: miEAA, NPInter precursor

microRNAs (1):
- hsa-mir-30c-1

microRNA set: CEP164P1
